Organism: Homo sapiens
Source: Enrichr library PFOCR Pathways 2023
Set type: genes read from a pathway figure of a published paper
Resource: https://pfocr.wikipathways.org/

Genes (9):
- AK1 (adenylate kinase 1)
- TRAF2 (TNF receptor associated factor 2)
- TRADD (TNFRSF1A associated via death domain)
- MLKL (mixed lineage kinase domain like pseudokinase)
- NLK (nemo like kinase)
- PLP2 (proteolipid protein 2)
- FADD (Fas associated via death domain)
- TAB2 (TGF-beta activated kinase 1 (MAP3K7) binding protein 2)
- MAK (male germ cell associated kinase)

Gene set: PMC7264106 F1
Study: PMC7264106
